# integrin alpha4-beta7 complex (GO:0034669)

Organism: Mus musculus
Source: miEAA, GO Annotations indirect mature

microRNAs (11):
- mmu-let-7b-5p
- mmu-let-7e-5p
- mmu-miR-181a-5p
- mmu-miR-203-3p
- mmu-miR-212-5p
- mmu-miR-3108-5p
- mmu-miR-337-3p
- mmu-miR-338-5p
- mmu-miR-706
- mmu-miR-758-3p
- mmu-miR-9-5p
